Organism: Homo sapiens
Source: SynGO expert annotations, shown on human orthologs

Genes annotated directly (4):
- CYFIP1 (cytoplasmic FMR1 interacting protein 1): (Intact tissue, Cultured neurons, Genetic transformation, RNAi / shRNA, Over-expression, Antibody, Western blot, Biochemical fractionation, Crystallography, IP + WB/MSMS) PMID 24050404
- EIF4A3 (eukaryotic translation initiation factor 4A3): (Cultured neurons, RNAi / shRNA, Antibody, Confocal, Electrophysiology) PMID 17632064
- EIF4E (eukaryotic translation initiation factor 4E): (Intact tissue, Genetic transformation, Confocal, Whole-cell patch clamp, Field recordings, Western blot) PMID 23263185
- FMR1 (fragile X messenger ribonucleoprotein 1): (Intact tissue, Genetic transformation, Field recordings) PMID 12032354

Synaptic term: regulation of translation at postsynapse, modulating synaptic transmission
Identifier: GO:0099578
Parent terms: under regulation of translation at synapse, modulating synaptic transmission
